# Low calorie drink intake 100160

Organism: Homo sapiens
Source: Enrichr library UK Biobank GWAS v1
Set type: genes mapped to variants associated with a trait
Resource: https://www.ukbiobank.ac.uk/tag/gwas/

Genes (14):
AKAP1 CASP16P DACH1 FASLG LUZP2 MAP2K6 MPI OR1J1 PID1 SETMAR TMPRSS7 TSPAN5 ZNF208 ZNFX1
